Organism: Homo sapiens
Source: Rat Genome Database disease ontology annotations
Evidence codes: EXP inferred from experiment

Genes annotated directly (2):
- DCC (DCC netrin 1 receptor): EXP from CTD PMID:28250456
- ROBO3 (roundabout guidance receptor 3): EXP from CTD

Disease: Familial Horizontal Gaze Palsy with Progressive Scoliosis
Identifier: DOID:9004787
Synonyms: Familial Idiopathic Scoliosis Associated with Congenital Encephalopathy; Familial Infantile Scoliosis Associated with Bilateral Paralysis of Conjugate Gaze; Hgpps; Horizontal Gaze Palsy with Progressive Scoliosis
Parent terms: is a scoliosis; is a chronic progressive external ophthalmoplegia
Child terms with annotated genes: Familial Horizontal Gaze Palsy with Progressive Scoliosis, 2 (1); Familial Horizontal Gaze Palsy with Progressive Scoliosis, 1 (1)
